Organism: Caenorhabditis elegans
Source: Gene Ontology annotations
Aspect: molecular function
Evidence codes: IBA biological aspect of ancestor

Genes annotated directly (2):
- lip-1 (Dual specificity protein phosphatase lip-1): enables, IBA
- vhp-1 (Tyrosine-protein phosphatase vhp-1;protein-tyrosine-phosphatase): enables, IBA

GO term: MAP kinase tyrosine phosphatase activity
Catalysis of the reaction: MAP kinase tyrosine phosphate + H2O = MAP kinase tyrosine + phosphate.
Identifier: GO:0033550
Synonyms: tyrosine-specific MAP kinase phosphatase activity
Parent terms: is a protein tyrosine phosphatase activity; is a MAP kinase phosphatase activity
